# NLRP1 inflammasome complex assembly

Organism: Bos taurus
Source: Gene Ontology annotations
Aspect: biological process
Evidence codes: IEA electronic annotation

The aggregation, arrangement and bonding together of a set of components to form a NLRP1 inflammasome complex.

Genes annotated directly (1):
- NLRP1 (NLR family pyrin domain containing 1): involved in, IEA

Identifier: GO:1904784
Synonyms: NALP1 inflammasome complex assembly; NALP1 inflammasome complex formation; NLRP1 inflammasome complex formation
Parent terms: is a canonical inflammasome complex assembly
